Disease: combined or isolated pituitary hormone deficiency 8
Species: Rattus norvegicus
Database: Rat Genome Database disease ontology annotations
Description: A combined pituitary hormone deficiency that has material basis in heterozygous mutation in the ROBO1 gene on chromosome 3p12.
Identifier: DOID:0061018
Synonyms: Combined Pituitary Hormone Deficiency 8; CPHD8
Parent terms: is a autosomal dominant disease; is a combined pituitary hormone deficiency
Evidence codes: ISO sequence orthology

Genes annotated directly (1):
- Robo1 (roundabout guidance receptor 1): ISO from OMIM; ISO from ClinVar PMID:25741868
